Organism: Homo sapiens
Source: miEAA, NPInter mature

microRNAs (26):
- hsa-miR-4251
- hsa-miR-187-3p
- hsa-miR-511-5p
- hsa-miR-595
- hsa-miR-381-3p
- hsa-miR-1283
- hsa-miR-4312
- hsa-miR-664a-3p
- hsa-miR-26b-3p
- hsa-miR-4322
- hsa-miR-3182
- hsa-miR-1297
- hsa-miR-766-3p
- hsa-miR-4255
- hsa-miR-330-3p
- hsa-miR-22-3p
- hsa-miR-924
- hsa-miR-26a-2-3p
- hsa-miR-1264
- hsa-miR-548t-5p
- hsa-miR-300
- hsa-miR-593-3p
- hsa-miR-545-3p
- hsa-miR-508-3p
- hsa-miR-4317
- hsa-miR-512-3p

microRNA set: A2M
